Organism: Drosophila melanogaster
Source: TFLink, small- and large-scale evidence

Targets (201):
ABCB7 ABCB7-RA ABCB7-RB achi Ada2b ADD1 Ahcy anne apolpp Appl Arpc3B Asator Atg18a Atg18b ATPsynbeta aux Axn bc10 bdwf BtbVII Cadps CaMKI cana CG10343 CG10366
CG10376 CG10802 CG10804 CG11035 CG11052 CG11076 CG11257 CG11257-RA CG11454 CG11999 CG12091 CG12104 CG12112 CG12204 CG12341 CG12848 CG12935 CG1309 CG13151 CG13151-RA CG13531 CG14182 CG14200 CG14200-RA CG15011
CG1671 CG16896 CG17233 CG18170 CG18213 CG18213-RB CG1909 CG2126 CG30423 CG30423-RB CG31516 CG31974 CG32017 CG32195 CG32195-RA CG32202 CG3223 CG32316 CG32955 CG33230 CG33791 CG33791-RB CG3894 CG42404 CG4293
CG44040 CG44247 CG4768 CG5346 CG5554 CG5555 CG6254 CG6276 CG7222 CG7341 CG8405 CG8677 CG9727 CkIIalpha-i1 Clc cmet Crk DCAF12 Ddx1 DEF8 Dip-C Dph1 Dph4 Dsp1 Dyrk3
ear ERR ey faf Fatp1 fwe gammaCOP GATAd Gr97a gro Gyc76C Hem Hmg-2 hop Ide ihog IleRS Irc ItgaPS5 kay kibra Kif3C Kr-h2 ksh l(2)k10201
Lar Lrr47 Mcm2 Mgat2 mrj Mul1 myd myo NAT1 Non1 Ogdh onecut Orc6 Patr-1 PCNA2 Pfrx Pfrx-RA PI31 PlexB pns Ppcs pps pps-RA PrBP Prosalpha7
pst pst-RE Ptp10D Rab18 Rabex-5 RhoBTB Rich Rilpl RluA-2 RPA1 RpL13A RpL23 RpL35 RpL35-RA RpS28a RpS3A Rrp4 Rrp4-RA Rrp45 Sam-S Scamp Scgbeta ScsbetaG SdhA Sec63
Sf3a1 Sgf11 Sgt1 Snap29 Spec2 Spt3 Sras SREBP Sucb-RA Taf11 TfIIEbeta Tim8 Trf4-1 Trs23 tun unc-45 und Usp5 wde wdn Wdr82 zf30C Zif ZIPIC Zir
Zyx

Transcription factor: Dmel\CG15514 (uncharacterized protein)
